Organism: Homo sapiens
Source: Enrichr library Rummagene kinases
Set type: gene sets mined from supplementary tables of open-access papers
Resource: https://rummagene.com/

Genes (552):
ABCF2, ABCF2-H2BK1, ABHD10, ABRAXAS1, ABRAXAS2, ACLY, ADRM1, AIFM1, AIMP1, AIMP2, AKIRIN2, ALYREF, ANP32A, ANP32B, ANP32CP, AP2A1, AP2A2, AP2B1, AP2M1, API5, ARCN1, ATP1A1, ATP5F1A, ATP5F1B, ATP5PO,
ATXN3, BABAM1, BABAM2, BAG6, BCAP31, BRCC3, BSG, BTBD1, BTBD2, BTF3, BUB3, C1QBP, CACYBP, CALM2, CALR, CALU, CANX, CAP1, CAPRIN1, CAPZA1, CAPZB, CBR1, CCDC6, CCDC92, CCT2,
CCT3, CCT4, CCT5, CCT6A, CCT7, CCT8, CENPF, CEP55, CEP85, CFL1, CKAP5, CKB, CLIC1, CLTC, CNPY2, COPA, COPB1, COPB2, COPE, COPS2, COPS3, COPS4, COPS5, COPS6, COPS7A,
COPS7B, COPS8, CORO1C, CSE1L, CSNK2A1, CSNK2A3, CTTN, CUEDC2, CUL1, CUL2, CUL3, CUL4B, DARS1, DBN1, DCAF1, DCTN2, DDB1, DDX1, DDX17, DDX21, DDX39B, DDX3X, DDX5, DESI1, DHX9,
DIS3, DNAJA1, DNAJA2, DNAJB2, DNAJC7, DOCK7, DSP, DYNC1H1, DYNLL1, ECPAS, EEF1A1, EEF1A1P5, EEF1B2, EEF1D, EEF1G, EEF2, EFTUD2, EIF1AX, EIF1AY, EIF2S1, EIF2S2, EIF2S3, EIF2S3B, EIF3A, EIF3B,
EIF3C, EIF3CL, EIF3D, EIF3E, EIF3F, EIF3G, EIF3H, EIF3I, EIF3J, EIF3L, EIF3M, EIF4A1, EIF4A3, EIF4B, EIF4G1, EIF4G2, EIF5A, EIF5AL1, EIF6, ELAVL1, ELOC, EPN1, EPRS1, EPS15, ERC1,
ERH, EWSR1, FAF1, FAM3C, FARSA, FARSB, FASN, FLNA, FREM2, FUS, FYCO1, G3BP1, G3BP2, GALNT2, GAPDH, GCC2, GLG1, GLRX3, GLUD1, GLUD2, GMNN, GNB1, GOLGA2, GOLGB1, GOLIM4,
GOLM1, GOSR1, GPS1, GSTP1, GTF2I, H2AC7, H2BC26, HADHA, HCFC1, HDGF, HDLBP, HECTD1, HERC2, HIP1, HNRNPA0, HNRNPA1, HNRNPA1L2, HNRNPA1L3, HNRNPA2B1, HNRNPA3, HNRNPAB, HNRNPD, HNRNPDL, HNRNPF, HNRNPH1,
HNRNPK, HNRNPL, HNRNPM, HNRNPR, HNRNPU, HSD17B4, HSDL2, HSP90AA1, HSP90AA4P, HSP90AB1, HSP90AB3P, HSP90B1, HSP90B2P, HSPA1B, HSPA5, HSPA8, HSPD1, HUWE1, IARS1, IGF2BP1, ILF2, ILF3, IPO5, IRS4, KARS1,
KCMF1, KCNAB2, KEAP1, KHDRBS1, KPNA2, KPNB1, KTN1, LANCL1, LARP1, LEO1, LIMA1, LMNB1, LRPPRC, LYAR, MAP4, MAPRE1, MATR3, MFAP1, MINDY3, MORC3, MYBBP1A, MYH10, MYH9, MYL12A, MYL12B,
MYL6, MYL6B, NAP1L1, NAPA, NFS1, NIPSNAP1, NIPSNAP2, NISCH, NONO, NPLOC4, NPM1, NUCLEOLIN, NUDC, NUMA1, OGT, PA2G4, PABPC1, PABPC3, PAF1, PARP1, PCBP1, PCBP2, PCNA, PDHA1, PDHB,
PDIA3, PDIA6, PHB1, PHGDH, PIH1D1, PITHD1, POLR2E, PPIB, PPP1CA, PPP2R1A, PPP4C, PPP4R1, PRKCI, PRPF19, PRPF8, PSMA1, PSMA2, PSMA3, PSMA4, PSMA5, PSMA6, PSMA7, PSMB1, PSMB2, PSMB3,
PSMB4, PSMB5, PSMB6, PSMB7, PSMC1, PSMC2, PSMC3, PSMC4, PSMC5, PSMC6, PSMD1, PSMD10, PSMD11, PSMD12, PSMD13, PSMD14, PSMD2, PSMD3, PSMD4, PSMD6, PSMD7, PSMD8, PSMD9, PSME1, PSME2,
PSME3, PSME4, PSMG1, PTBP1, PTGES3, PTMA, PTPRF, PYCR1, PYCR2, RAB10, RAB11A, RAB14, RAB1A, RAB1B, RAB1C, RAB2A, RAB5C, RAB6A, RAB6C, RAB6D, RAB7A, RAB8A, RACK1, RAD23B, RAE1,
RAN, RANBP2, RANGAP1, RARS1, RAVER1, RBBP4, RBBP7, RBM14, RBM14-RBM4, RBM39, RBM4, RBMX, RCC1, RCN2, RHOA, RPA1, RPA2, RPAP3, RPL10A, RPL11, RPL12, RPL13, RPL13A, RPL14, RPL15,
RPL17, RPL18, RPL18A, RPL19, RPL21, RPL22, RPL23, RPL23A, RPL24, RPL26, RPL26L1, RPL27, RPL27A, RPL28, RPL3, RPL30, RPL31, RPL32, RPL34, RPL35A, RPL36, RPL38, RPL4, RPL5, RPL6,
RPL7, RPL7A, RPL8, RPL9, RPLP0, RPLP0P6, RPLP1, RPLP2, RPN1, RPRD1A, RPS10, RPS11, RPS12, RPS13, RPS14, RPS15, RPS15A, RPS16, RPS17, RPS18, RPS19, RPS2, RPS20, RPS21, RPS23,
RPS24, RPS25, RPS26, RPS26P11, RPS27, RPS27A, RPS3, RPS3A, RPS4X, RPS5, RPS6, RPS7, RPS8, RPS9, RPSA, RPSA2, RTCB, RTRAF, RUVBL1, RUVBL2, SAFB, SARNP, SBSN, SCP2, SERBP1,
SERPINH1, SET, SETSIP, SF3A1, SF3A3, SF3B1, SF3B2, SF3B3, SFPQ, SGTA, SHMT2, SKIC8, SKP1, SLC25A5, SMC1A, SMC4, SND1, SNRNP200, SNRNP70, SNRPD1, SNRPD2, SNRPD3, SNRPF, SNRPN, SNURF,
SNX2, SNX6, SPAG5, SPTBN1, SQSTM1, SRP68, SRPK1, SRRT, SRSF1, SRSF3, SRSF7, SSB, SSBP1, STAT1, STIP1, STRAP, SYNCRIP, TARDBP, TAX1BP1, TBC1D4, TCP1, TIMM13, TIMM44, TLN1, TM9SF2,
TMED10, TP53, TP53BP1, TPM3, TRAFD1, TRAP1, TRIM28, TRMT10C, TUBA1B, TUBA1C, TUBB, TUFM, TXNL1, U2AF2, UBA1, UBAP2L, UBE2A, UBE3A, UBE3C, UBL7, UBQLN1, UBQLN2, UBQLN4, UBR4, UCHL5,
UFD1, UIMC1, USP13, USP14, USP15, USP25, USP28, USP37, USP5, USP7, VARS1, VCP, VCPIP1, VDAC2, VIM, VPS13C, XRCC5, XRCC6, YBX1, YWHAB, YWHAE, YWHAG, YWHAH, YWHAQ, YWHAZ,
ZC3H15, ZFAND2B

Gene set: PMC7688965-41467 2020 19783 MOESM6 ESM.xlsx-HEK Proteasome-Gene Names EPHA3
Study: PMC7688965
